# regulation of macrophage differentiation (GO:0045649)

Organism: Homo sapiens
Source: miEAA, GO Annotations mature

microRNAs (1):
- hsa-miR-223-3p
